Organism: Homo sapiens
Source: ChEA3 tissue library, hematopoietic
Content: genes co-expressed with the factor in samples of this tissue

Co-expressed genes (300):
GCM1, SLC25A48, EMX2, RPS3AP46, LMO3, CELF4, PPM1N, GRIA4, MTHFD2P1, MIR9-1HG, EFR3B, AC091493.1, HMGN1P14, SDC3, NOVA1, CELF5, TRIM72, CHST5, PGLYRP2, UBTFL9, GABBR2, GPR85, FAM110D, ADRB1, PDGFA,
CNKSR2, BCDIN3D, DPP6, ZNF688, PPIL6, TFAP2C, POU2F3, ZNF66, KLLN, HES7, PGBD4, OPRK1, ALG14, UBTFL11, RP5-875O13.6, PCNX2, RP11-93O17.2, SCUBE1, RP11-354K4.1, CTC1, CACNA1A, AC008686.1, IGLV3-4, ENPP1, AC004870.5,
HINT3, ELK2AP, ARSI, GBP1P1, MAPKAPK5P1, SFI1, NIFKP4, IGLCOR22-2, RP11-677O4.4, RP11-407P15.2, AQP7P2, CFAP157, AQP7P5, PCMTD1P1, RP11-420B22.2, HNRNPABP1, CNOT7P2, FOXP2, OR4F16, OR4F29, AQP7P1, SNX18P14, SOWAHB, RP1-34L19.1, ARHGAP44,
CTD-2062F14.2, ABC7-42418200C9.1, RP11-378J18.6, CTB-60B18.22, RP11-113I24.1, OXLD1, ACTR3BP3, TMEM107, EMP2, OLFM5P, RP11-702C7.2, OPN1MW3, KCNK16, RAC1P9, MEIOSIN, RP11-493E3.1, EXOC7P1, ZNF75A, ZNF483, CYP2G2P, CACNA1E, AC004386.4, PPIAL4G, CTD-2593A12.3, MMACHC,
RP11-451H23.2, PCDHB1, FUT2, NOX4, GFY, ASS1P5, RP11-43P5.1, CPEB1, FGF8, HTATSF1P1, RAB12, PCSK6, ZNF578, CAPNS2, CRYBB1, TIMM50, RP11-707M1.1, AC020550.7, RP4-799P18.5, RPL12P23, RP11-451G4.2, CSKMT, ADAMTS18, SP3P, PTGIR,
GPLD1, AC002429.5, RPL3P8, RP1-296G17.3, FAM169A, KLF14, FGF18, AC064850.4, RPL12P34, DUX4L45, CDKL1, AC073150.6, RBP3, GPR35, SNRPGP2, PPARG, OR51G2, IFNL4, CTB-54O9.9, RP11-500M8.6, NPM1P14, CTB-147N14.7, RP11-529J17.5, FXYD6P3, RP11-17E15.1,
RP11-627K11.5, AC005042.1, AC006499.9, AC007322.5, AC008622.1, AC008641.1, AC011380.1, AC012363.1, AC016734.1, AC018902.1, AC022210.1, AC026449.1, AC055866.1, AC069499.1, AC073130.2, AC091304.1, AC098784.1, AC104581.1, AC105009.1, AC126407.1, AL049872.1, AL138751.1, AL158839.1, AL356135.1, AP001888.1,
CR759815.1, CR847794.1, CT476828.15, CT476828.7, CT476828.8, CTD-2031P19.4, GU182354.5, GU182358.3, HCG19P, IGHD1-1, IGHD1-14, IGHD1-20, IGHD1-26, IGHD1-7, IGHD1OR15-1A, IGHD1OR15-1B, IGHD2-21, IGHD4-11, IGHD4-17, IGHD4-23, IGHD4-4, IGHD4OR15-4A, IGHD4OR15-4B, IGHD5-12, IGHD5-18,
IGHD5-24, IGHD5-5, IGHD5OR15-5A, IGHD5OR15-5B, IGHD6-13, IGHD6-19, IGHD6-25, IGHD6-6, IGHD7-27, IGHV1OR16-2, IGHVIII-22-2, KRT18P53, NMTRS-TGA3-1, RP1-66C13.2, RP11-145M9.2, RP11-157B13.10, RP11-23E10.5, RP11-324E6.8, RP11-395E19.5, RP11-432M8.4, RP11-435I10.6, RP11-467N20.8, RP11-552E4.4, RP6-166C19.17, RP6-166C19.18,
RP6-166C19.20, RP6-166C19.23, RPL41P5, TRBD1, TRDD1, TRDD2, TRDD3, TSPY16P, USP9YP22, USP9YP24, WI2-1043J20.1, GS1-388B5.8, AC087651.1, IGHVII-62-1, TSPY21P, RP11-483E23.12, RP11-536P16.11, CH17-184J24.5, AC087499.8, AC063956.1, AC063956.2, CTD-2057D4.2, RP11-507A3.1, CT47A6, RP13-177J6.1,
RP13-177J6.2, TRAPPC2P9, RP11-105L10.1, RP1-37N7.7, CTD-2579N5.4, ELOCP13, RP11-42I10.3, RP5-1193P9.2, TSPY18P, TSPY19P, RP11-485B17.12, KRTAP9-11P, CYP3A137P, AC006335.10, CH17-223I5.7, GU182354.3, DUX4L12, AC010154.2, RP4-608O15.3, KRTAP5-14P, RP11-790L1.3, RP11-1236K1.11, AL135842.1, RP11-492L8.1, AC009947.2,
AP000351.4, PRAMEF28P, KSR1P1, RP11-153F5.2, RP6-166C19.12, RP6-166C19.13, RP6-166C19.15, RP6-166C19.16, RP6-166C19.19, RP6-166C19.21, REXO1L4P, RPS27AP14, RP11-564H18.1, RP11-568A7.1, RP1-202I21.3, SLC25A1P2, RP11-932O9.3, RP5-1014O16.9, RP11-160K17.1, RP1-232L24.5, PLA2G12AP2, GU182353.5, RP11-373F14.2, ELOCP5, RP11-657G5.2

Transcription factor: FOXB1 (forkhead box B1)
